# Hypopharyngeal neoplasms

Organism: Homo sapiens
Source: miEAA, MNDR precursor

microRNAs (408):
hsa-let-7c, hsa-let-7d, hsa-let-7e, hsa-let-7g, hsa-let-7i, hsa-mir-100, hsa-mir-106a, hsa-mir-106b, hsa-mir-107, hsa-mir-10a, hsa-mir-10b, hsa-mir-1179, hsa-mir-1180, hsa-mir-1181, hsa-mir-1183, hsa-mir-1202, hsa-mir-1207, hsa-mir-122, hsa-mir-1224, hsa-mir-1227, hsa-mir-1228, hsa-mir-1229, hsa-mir-1231, hsa-mir-1234, hsa-mir-1236,
hsa-mir-1245a, hsa-mir-1245b, hsa-mir-1246, hsa-mir-1247, hsa-mir-1249, hsa-mir-1256, hsa-mir-1258, hsa-mir-125a, hsa-mir-126, hsa-mir-1260a, hsa-mir-1266, hsa-mir-127, hsa-mir-1271, hsa-mir-1273c, hsa-mir-1275, hsa-mir-1286, hsa-mir-1287, hsa-mir-1290, hsa-mir-1293, hsa-mir-1296, hsa-mir-1297, hsa-mir-1299, hsa-mir-1301, hsa-mir-1303, hsa-mir-1305,
hsa-mir-130a, hsa-mir-130b, hsa-mir-132, hsa-mir-1322, hsa-mir-1323, hsa-mir-133b, hsa-mir-134, hsa-mir-135b, hsa-mir-136, hsa-mir-139, hsa-mir-140, hsa-mir-141, hsa-mir-142, hsa-mir-143, hsa-mir-144, hsa-mir-145, hsa-mir-1469, hsa-mir-146a, hsa-mir-146b, hsa-mir-1471, hsa-mir-147a, hsa-mir-147b, hsa-mir-148a, hsa-mir-148b, hsa-mir-149,
hsa-mir-150, hsa-mir-151a, hsa-mir-151b, hsa-mir-152, hsa-mir-154, hsa-mir-155, hsa-mir-15a, hsa-mir-15b, hsa-mir-17, hsa-mir-181c, hsa-mir-181d, hsa-mir-182, hsa-mir-1827, hsa-mir-183, hsa-mir-185, hsa-mir-186, hsa-mir-187, hsa-mir-188, hsa-mir-18a, hsa-mir-18b, hsa-mir-1909, hsa-mir-190a, hsa-mir-190b, hsa-mir-191, hsa-mir-1915,
hsa-mir-193a, hsa-mir-193b, hsa-mir-195, hsa-mir-196b, hsa-mir-197, hsa-mir-198, hsa-mir-199b, hsa-mir-19a, hsa-mir-200a, hsa-mir-200b, hsa-mir-200c, hsa-mir-202, hsa-mir-204, hsa-mir-205, hsa-mir-208a, hsa-mir-208b, hsa-mir-20a, hsa-mir-20b, hsa-mir-210, hsa-mir-211, hsa-mir-2110, hsa-mir-212, hsa-mir-214, hsa-mir-215, hsa-mir-216a,
hsa-mir-216b, hsa-mir-217, hsa-mir-22, hsa-mir-221, hsa-mir-222, hsa-mir-223, hsa-mir-224, hsa-mir-2355, hsa-mir-23a, hsa-mir-23b, hsa-mir-25, hsa-mir-26b, hsa-mir-27a, hsa-mir-27b, hsa-mir-28, hsa-mir-2861, hsa-mir-296, hsa-mir-297, hsa-mir-298, hsa-mir-299, hsa-mir-29a, hsa-mir-29c, hsa-mir-300, hsa-mir-301a, hsa-mir-301b,
hsa-mir-302a, hsa-mir-302b, hsa-mir-302c, hsa-mir-302d, hsa-mir-302e, hsa-mir-302f, hsa-mir-30a, hsa-mir-30b, hsa-mir-30d, hsa-mir-30e, hsa-mir-31, hsa-mir-3148, hsa-mir-3151, hsa-mir-3163, hsa-mir-3186, hsa-mir-3196, hsa-mir-32, hsa-mir-320a, hsa-mir-320e, hsa-mir-323a, hsa-mir-323b, hsa-mir-324, hsa-mir-325, hsa-mir-326, hsa-mir-328,
hsa-mir-330, hsa-mir-331, hsa-mir-335, hsa-mir-337, hsa-mir-338, hsa-mir-339, hsa-mir-33a, hsa-mir-33b, hsa-mir-340, hsa-mir-342, hsa-mir-345, hsa-mir-346, hsa-mir-34a, hsa-mir-34b, hsa-mir-34c, hsa-mir-361, hsa-mir-362, hsa-mir-363, hsa-mir-365a, hsa-mir-365b, hsa-mir-367, hsa-mir-369, hsa-mir-370, hsa-mir-371a, hsa-mir-372,
hsa-mir-373, hsa-mir-374a, hsa-mir-374b, hsa-mir-375, hsa-mir-376b, hsa-mir-376c, hsa-mir-377, hsa-mir-378a, hsa-mir-378b, hsa-mir-378c, hsa-mir-378e, hsa-mir-378f, hsa-mir-378g, hsa-mir-378h, hsa-mir-378i, hsa-mir-379, hsa-mir-381, hsa-mir-382, hsa-mir-383, hsa-mir-384, hsa-mir-3940, hsa-mir-409, hsa-mir-410, hsa-mir-411, hsa-mir-421,
hsa-mir-422a, hsa-mir-423, hsa-mir-424, hsa-mir-425, hsa-mir-4257, hsa-mir-429, hsa-mir-4306, hsa-mir-431, hsa-mir-432, hsa-mir-433, hsa-mir-448, hsa-mir-449a, hsa-mir-449b, hsa-mir-449c, hsa-mir-450b, hsa-mir-451b, hsa-mir-452, hsa-mir-454, hsa-mir-455, hsa-mir-483, hsa-mir-484, hsa-mir-485, hsa-mir-487a, hsa-mir-487b, hsa-mir-488,
hsa-mir-489, hsa-mir-490, hsa-mir-491, hsa-mir-492, hsa-mir-493, hsa-mir-494, hsa-mir-495, hsa-mir-497, hsa-mir-498, hsa-mir-499a, hsa-mir-499b, hsa-mir-500a, hsa-mir-500b, hsa-mir-501, hsa-mir-502, hsa-mir-503, hsa-mir-504, hsa-mir-505, hsa-mir-506, hsa-mir-507, hsa-mir-508, hsa-mir-510, hsa-mir-511, hsa-mir-513b, hsa-mir-513c,
hsa-mir-517a, hsa-mir-517c, hsa-mir-518b, hsa-mir-518c, hsa-mir-518e, hsa-mir-518f, hsa-mir-519b, hsa-mir-519c, hsa-mir-519d, hsa-mir-519e, hsa-mir-520a, hsa-mir-520b, hsa-mir-520c, hsa-mir-520d, hsa-mir-520e, hsa-mir-520f, hsa-mir-520g, hsa-mir-520h, hsa-mir-522, hsa-mir-523, hsa-mir-524, hsa-mir-525, hsa-mir-526b, hsa-mir-527, hsa-mir-532,
hsa-mir-539, hsa-mir-542, hsa-mir-544a, hsa-mir-544b, hsa-mir-545, hsa-mir-548b, hsa-mir-548c, hsa-mir-551a, hsa-mir-552, hsa-mir-557, hsa-mir-561, hsa-mir-564, hsa-mir-567, hsa-mir-569, hsa-mir-570, hsa-mir-571, hsa-mir-572, hsa-mir-574, hsa-mir-575, hsa-mir-577, hsa-mir-582, hsa-mir-583, hsa-mir-584, hsa-mir-589, hsa-mir-590,
hsa-mir-591, hsa-mir-592, hsa-mir-593, hsa-mir-595, hsa-mir-596, hsa-mir-598, hsa-mir-599, hsa-mir-600, hsa-mir-601, hsa-mir-602, hsa-mir-603, hsa-mir-605, hsa-mir-608, hsa-mir-610, hsa-mir-611, hsa-mir-612, hsa-mir-614, hsa-mir-615, hsa-mir-616, hsa-mir-617, hsa-mir-619, hsa-mir-621, hsa-mir-622, hsa-mir-624, hsa-mir-625,
hsa-mir-627, hsa-mir-628, hsa-mir-629, hsa-mir-630, hsa-mir-632, hsa-mir-633, hsa-mir-635, hsa-mir-636, hsa-mir-637, hsa-mir-638, hsa-mir-640, hsa-mir-641, hsa-mir-642a, hsa-mir-642b, hsa-mir-646, hsa-mir-647, hsa-mir-648, hsa-mir-650, hsa-mir-652, hsa-mir-654, hsa-mir-655, hsa-mir-657, hsa-mir-658, hsa-mir-659, hsa-mir-660,
hsa-mir-661, hsa-mir-662, hsa-mir-663a, hsa-mir-663b, hsa-mir-668, hsa-mir-671, hsa-mir-675, hsa-mir-708, hsa-mir-711, hsa-mir-718, hsa-mir-744, hsa-mir-758, hsa-mir-760, hsa-mir-765, hsa-mir-766, hsa-mir-767, hsa-mir-769, hsa-mir-873, hsa-mir-874, hsa-mir-885, hsa-mir-922, hsa-mir-92b, hsa-mir-93, hsa-mir-933, hsa-mir-935,
hsa-mir-938, hsa-mir-942, hsa-mir-944, hsa-mir-95, hsa-mir-96, hsa-mir-98, hsa-mir-99a, hsa-mir-99b
